Disease: schwannomatosis 1
Species: Rattus norvegicus
Database: Rat Genome Database disease ontology annotations
Description: A schwannomatosis that has material basis in germline heterozygous mutation in the SMARCB1 gene on chromosome 22q11.23.
Identifier: DOID:0070480
Synonyms: SMARCB1-related schwannomatosis; SWN1; SWNTS1
Parent terms: is a schwannomatosis
Evidence codes: ISO sequence orthology

Genes annotated directly (3):
- Smarcb1 (SWI/SNF related BAF chromatin remodeling complex subunit B1): ISO from ClinVar PMID:10521299 | susceptibility, ISO from OMIM
- Nf2 (NF2, moesin-ezrin-radixin like (MERLIN) tumor suppressor): ISO from ClinVar PMID:25741868
- Smarce1 (SWI/SNF related BAF chromatin remodeling complex subunit E1): ISO from ClinVar PMID:25741868
